internal hemorrhage
Homo sapiens, Harmonizome dataset HPO Gene-Disease Associations

The presence of hemorrhage within the body. (Human Phenotype Ontology, HP_0011029)

Link: http://compbio.charite.de/hpoweb/showterm?id=HP:0011029
Set type: phenotype
Association: gene-phenotype associations by mapping disease genes to disease phenotypes
Measurement: association by data aggregation

Genes (139):
ABCC6, ACVRL1, ADA2, ADAM17, AGGF1, AKT1, ALDOB, ALPL, APC, APP, ARHGAP31, ARVCF, ATOH7, ATP7A, BEST1, BMPR1A, C4A, CAPN5, CBS, CISD2, COL4A1, COL4A2, COMT, CPT2, CST3,
CTC1, CTLA4, CTNNB1, CYP7B1, DNM2, DOCK6, DOCK8, ENG, EOGT, EPCAM, F10, F13A1, F2, F5, F7, F8, F9, FAH, FGA, FGB, FGG, FN1, FZD4, GATA2, GBA1,
GCDH, GDF2, GFI1B, GGCX, GNAQ, GP1BB, GREM1, HIRA, HLA-B, HLA-DPB1, HPGD, HPS1, HSD3B7, IKBKG, IL10, IL10RA, IL12RB2, IL23R, ITGA2B, ITGB3, IVD, JAK2, KIF1B, KIT, KLLN,
KRAS, KRIT1, LBR, LRP5, LRRFIP2, LYST, MEFV, MLH1, MLH3, MMUT, MPL, MSH2, MSH6, MVK, MYD88, MYH9, NOD2, NOTCH1, NOTCH3, PCCA, PCCB, PDCD10, PDGFRA, PIK3CA, PLAU,
PLOD1, PMS1, PMS2, PRKCSH, PROC, PRTN3, PTEN, PTPN22, RB1, RBPJ, RET, RHBDF2, SDHA, SDHB, SDHC, SDHD, SEC63, SERPINF2, SH2B3, SLCO2A1, SMAD4, SNAP29, STAT4, STK11, TBX1,
TEK, TET2, TGFBR2, TLR4, TNXB, TREX1, TSC1, TSC2, UFD1, VHL, VWF, WAS, WFS1, WIPF1
